Androgen insensitivity syndrome
Homo sapiens, Enrichr library Jensen DISEASES

Set type: genes associated with a disease
Resource: http://diseases.jensenlab.org/

Genes (10):
- GGN (gametogenetin)
- MID1IP1 (MID1 interacting protein 1)
- SHBG (sex hormone binding globulin)
- NR5A1 (nuclear receptor subfamily 5 group A member 1)
- AMH (anti-Mullerian hormone)
- AR (androgen receptor)
- HSD17B3 (hydroxysteroid 17-beta dehydrogenase 3)
- LHCGR (luteinizing hormone/choriogonadotropin receptor)
- NCOA2 (nuclear receptor coactivator 2)
- SRY (sex determining region Y)
